Organism: Rattus norvegicus
Source: Gene Ontology annotations
Aspect: biological process
Evidence codes: ISO sequence orthology; ISS sequence or structural similarity

Genes annotated directly (2):
- Hif1a (hypoxia inducible factor 1 subunit alpha): involved in, ISO
- F2r (coagulation factor II (thrombin) receptor): involved in, ISS; ISO

Genes annotated directly: acts upstream of or within, ISO (7):
- Clec10a (C-type lectin domain containing 10A)
- Ccdc92 (coiled-coil domain containing 92)
- Il1a (interleukin 1 alpha)
- Timp1 (TIMP metallopeptidase inhibitor 1)
- Lrrc25 (leucine rich repeat containing 25)
- Abcg2 (ATP binding cassette subfamily G member 2)
- Filip1l (filamin A interacting protein 1-like)

GO term: connective tissue replacement involved in inflammatory response wound healing
The series of events leading to growth of connective tissue when loss of tissues that are incapable of regeneration occurs, or when fibrinous exudate cannot be adequately cleared, as part of an inflammatory response.
Identifier: GO:0002248
Parent terms: is a connective tissue replacement; part of wound healing involved in inflammatory response
